# GO0070244 negative regulation of thymocyte apoptotic process

Organism: Homo sapiens
Source: miEAA, miRWalk GO mature

microRNAs (4):
hsa-miR-186-5p, hsa-miR-335-5p, hsa-miR-484, hsa-miR-98-5p
